Organism: Homo sapiens
Source: Enrichr library GO Molecular Function 2026
Set type: genes annotated to a Gene Ontology molecular function
Resource: http://www.geneontology.org/

Genes (43):
ATP6V1B1, ATP6V1B2, ATP6V1F, CALHM1, CALHM2, CALHM3, CALHM4, CALHM5, CALHM6, CHRNE, DMAC2L, GRIN3B, MCOLN1, NALCN, P2RX1, PIEZO1, PKD1, PKD1L3, PKD2, PKD2L1, ROMO1, SLC12A2, SLC25A11, SLC25A14, SLC25A27,
SLC25A4, SLC29A4, SLC39A2, SLC46A1, SLC4A11, SLC6A4, TRPC1, TRPC4, TRPC6, TRPM1, TRPM2, TRPM3, TRPV2, TRPV4, UCP1, UCP2, UCP3, UNC80

Set: Monoatomic Cation Transmembrane Transporter Activity (GO:0008324)
